# Tetraploidy

Organism: Homo sapiens
Source: Enrichr library Rare Diseases AutoRIF Gene Lists
Set type: genes associated with a disease
Resource: https://amp.pharm.mssm.edu/geneshot/

Genes (127):
- CDKN1B (cyclin dependent kinase inhibitor 1B)
- FBXO5 (F-box protein 5)
- OAT (ornithine aminotransferase)
- NRAS (NRAS proto-oncogene, GTPase)
- GAN (gigaxonin)
- HIPK2 (homeodomain interacting protein kinase 2)
- CPM (carboxypeptidase M)
- PCNA (proliferating cell nuclear antigen)
- PAX3 (paired box 3)
- ETV6 (ETS variant transcription factor 6)
- CDK4 (cyclin dependent kinase 4)
- CAPS (calcyphosine)
- LATS1 (large tumor suppressor kinase 1)
- ARC (activity regulated cytoskeleton associated protein)
- TCF3 (transcription factor 3)
- CHEK2 (checkpoint kinase 2)
- POU5F1 (POU class 5 homeobox 1)
- KIT (KIT proto-oncogene, receptor tyrosine kinase)
- EGFR (epidermal growth factor receptor)
- UBC (ubiquitin C)
- CAST (calpastatin)
- RAG2 (recombination activating 2)
- F3 (coagulation factor III, tissue factor)
- FLT3 (fms related receptor tyrosine kinase 3)
- FOS (Fos proto-oncogene, AP-1 transcription factor subunit)
- NTS (neurotensin)
- PLK4 (polo like kinase 4)
- GSS (glutathione synthetase)
- CD19 (CD19 molecule)
- BAD (BCL2 associated agonist of cell death)
- COIL (coilin)
- TOP2A (DNA topoisomerase II alpha)
- C2 (complement C2)
- DBI (diazepam binding inhibitor, acyl-CoA binding protein)
- RREB1 (ras responsive element binding protein 1)
- AIDA (axin interactor, dorsalization associated)
- RB1 (RB transcriptional corepressor 1)
- FBXL2 (F-box and leucine rich repeat protein 2)
- APC (APC regulator of Wnt signaling pathway)
- RARA (retinoic acid receptor alpha)
- BRCA1 (BRCA1 DNA repair associated)
- CCND1 (cyclin D1)
- CCNB1 (cyclin B1)
- CHEK1 (checkpoint kinase 1)
- CD2 (CD2 molecule)
- MKI67 (marker of proliferation Ki-67)
- HDAC2 (histone deacetylase 2)
- H2AX (H2A.X variant histone)
- MAF (MAF bZIP transcription factor)
- C6 (complement C6)
- ATM (ATM serine/threonine kinase)
- HMGB1 (high mobility group box 1)
- TG (thyroglobulin)
- AFP (alpha fetoprotein)
- MAD2L1 (mitotic arrest deficient 2 like 1)
- STAT3 (signal transducer and activator of transcription 3)
- C3 (complement C3)
- FRY (FRY microtubule binding protein)
- SRC (SRC proto-oncogene, non-receptor tyrosine kinase)
- NANOG (Nanog homeobox)
- HPD (4-hydroxyphenylpyruvate dioxygenase)
- CDKN2A (cyclin dependent kinase inhibitor 2A)
- CTNNB1 (catenin beta 1)
- LATS2 (large tumor suppressor kinase 2)
- RHO (rhodopsin)
- BBC3 (BCL2 binding component 3)
- PML (PML nuclear body scaffold)
- CDK6 (cyclin dependent kinase 6)
- CDK1 (cyclin dependent kinase 1)
- REN (renin)
- MSN (moesin)
- CD34 (CD34 molecule)
- CDH1 (cadherin 1)
- MARCO (macrophage receptor with collagenous structure)
- NGF (nerve growth factor)
- STAR (steroidogenic acute regulatory protein)
- CEACAM5 (CEA cell adhesion molecule 5)
- AURKA (aurora kinase A)
- CDKN1A (cyclin dependent kinase inhibitor 1A)
- BRCA2 (BRCA2 DNA repair associated)
- SOX2 (SRY-box transcription factor 2)
- HGD (homogentisate 1,2-dioxygenase)
- TES (testin LIM domain protein)
- BUB1B (BUB1 mitotic checkpoint serine/threonine kinase B)
- CDX2 (caudal type homeobox 2)
- MALL (mal, T cell differentiation protein like)
- F2 (coagulation factor II, thrombin)
- EFS (embryonal Fyn-associated substrate)
- FGF2 (fibroblast growth factor 2)
- RHOA (ras homolog family member A)
- NODAL (nodal growth differentiation factor)
- SACS (sacsin molecular chaperone)
- PIP (prolactin induced protein)
- MDM2 (MDM2 proto-oncogene)
- APP (amyloid beta precursor protein)
- AURKB (aurora kinase B)
- RUNX1 (RUNX family transcription factor 1)
- TP53 (tumor protein p53)
- GPI (glucose-6-phosphate isomerase)
- TERT (telomerase reverse transcriptase)
- BUB1 (BUB1 mitotic checkpoint serine/threonine kinase)
- MYCN (MYCN proto-oncogene, bHLH transcription factor)
- MPG (N-methylpurine DNA glycosylase)
- ATR (ATR checkpoint kinase)
- POLE (DNA polymerase epsilon, catalytic subunit)
- CDK2 (cyclin dependent kinase 2)
- BDNF (brain derived neurotrophic factor)
- TNF (tumor necrosis factor)
- MYC (MYC proto-oncogene, bHLH transcription factor)
- CASP3 (caspase 3)
- STS (steroid sulfatase)
- SHH (sonic hedgehog signaling molecule)
- PTER (phosphotriesterase related)
- ERBB2 (erb-b2 receptor tyrosine kinase 2)
- BIRC5 (baculoviral IAP repeat containing 5)
- E2F1 (E2F transcription factor 1)
- MYB (MYB proto-oncogene, transcription factor)
- CD7 (CD7 molecule)
- BOLL (boule RNA binding protein)
- ACE (angiotensin I converting enzyme)
- ERG (ETS transcription factor ERG)
- CD33 (CD33 molecule)
- CD14 (CD14 molecule)
- TF (transferrin)
- PLK1 (polo like kinase 1)
- HP (haptoglobin)
- BCR (BCR activator of RhoGEF and GTPase)
